ODF1 (Homo sapiens): relations recorded in curated interaction databases

ODF1 interacts with ABRAXAS2 (IntAct/BioGRID) [PMID 28514442, 33961781]; BAG4 (IntAct/BioGRID) [PMID 32296183]; CCT2 (IntAct/BioGRID) [PMID 28514442, 33961781]; CCT3 (IntAct/BioGRID) [PMID 28514442, 33961781]; CCT4 (IntAct/BioGRID) [PMID 28514442, 33961781]; CCT5 (IntAct/BioGRID) [PMID 28514442]; CCT6A (IntAct/BioGRID) [PMID 28514442]; CCT6B (IntAct/BioGRID) [PMID 28514442, 33961781]; CCT7 (IntAct/BioGRID) [PMID 28514442]; CDK5 (BioGRID) [PMID 17762160]; CDK5R1 (BioGRID) [PMID 17762160]; HOXA1 (IntAct/BioGRID) [PMID 32296183]; KLC1 (HPRD) [PMID 12594206]; KRT86 (IntAct/BioGRID) [PMID 32296183]; KRTAP12-2 (IntAct/BioGRID) [PMID 25416956]; LCE1C (IntAct/BioGRID) [PMID 32296183]; MDFI (IntAct/BioGRID) [PMID 32296183]; MEOX2 (BioGRID) [PMID 32296183]; MTUS2 (IntAct/BioGRID) [PMID 25416956, 31515488]; NIF3L1 (IntAct/BioGRID) [PMID 28514442, 33961781]; ODF2 (HPRD) [PMID 9045620]; P4HB (IntAct/BioGRID) [PMID 32296183]; PDCL (IntAct/BioGRID) [PMID 28514442, 33961781]; PSMD11 (IntAct/BioGRID) [PMID 28514442]; PSMD7 (IntAct/BioGRID) [PMID 28514442].
ODF1 interacts with SLC17A2 (HPRD) [PMID 11468777]; SPAG4 (BioGRID/HPRD) [PMID 10373309]; SPATA20 (IntAct/BioGRID) [PMID 28514442, 33961781]; SYCE1L (BioGRID) [PMID 32296183]; TCP1 (IntAct/BioGRID) [PMID 28514442, 33961781]; TRIP6 (BioGRID/HPRD) [PMID 12533418].